microRNA set: mir-3190
Organism: Homo sapiens
Source: miEAA, miRBase Family precursor

microRNAs (2):
hsa-mir-3191 hsa-mir-3190
